# CEBPB_HepG2_hg19_2 (part 2 of 2)

Organism: Homo sapiens
Source: Harmonizome dataset ENCODE Transcription Factor Binding Site Profiles
Set type: transcription factor binding site profile
Association: gene-transcription factor binding site profile associations by binding of transcription factor near transcription start site of gene in cell line
Measurement: transcription factor DNA-binding by ChIP-seq

Genes, continued:
INCENP, DRC8, DCAKD, CDKAL1, PLK1, EIF4EBP1, GALM, G6PC3, NOXA1, UPK3A, MOSPD2, UGT2A3, CEMP1, DNASE1L3, ZFAND4, ANP32A, MIR449C, GRB10, CATSPERZ, TMEM9, RNF39, HSPA14, EEF2, SHE, POC1B-GALNT4,
TPRG1L, PRICKLE1, GGNBP2, NEURL2, MAPKAP1, MIR200C, GORASP2, SEC14L4, MNT, PHIP, SEPTIN6, SKIDA1, VAX2, CHMP4A, PRADC1, C10orf88, GPR108, TMEM14C, DCTN1, NEU1, USP3, SRI, CEP78, LRG1, WWC2,
SLC15A2, SHC1, SLC25A45, CAAP1, FRAS1, TPD52L2, H3-4, ITGAL, TMEM268, MIR4453, TMEM170A, BTRC, NT5DC1, PRR5-ARHGAP8, LRP2BP, ODAD4, RRP1B, PSMA4, NOLC1, IKBKG, SNORA84, FERMT1, OSTF1, ANGPTL8, ZNF174,
ZNF321P, HNRNPUL1, TBX6, NAGPA, MAEL, SRSF10, CEP43, ABLIM2, NPTXR, SLC25A36, STRIP1, FAM186A, CES1, MIR654, RPS19BP1, COA8, PTP4A1, PRKAB1, THSD1P1, INTS9, LOC153684, NFKBIL1, SERTAD2, APOA5, SNORD42B,
NDUFB11, H2AC17, SNORA33, CCNL2, PRDX4, PCNT, CDC20B, MIR1471, NHP2, SNORD95, DDIT3, ZCCHC2, MOB2, ABHD18, MARCHF3, RPL23A, CNOT8, MIR4423, TOMM40L, MRPS23, SLA2, LINC02875, PGM2L1, ZACN, SPI1,
GALNT4, SPRY1, GLS, NUBPL, PSMB1, PI4K2A, MEIS1, ATL2, MLLT11, FNTB, LINC00525, SOD1, MESD, NARS1, TBC1D13, PTCD1, SCCPDH, HSDL2, CNOT11, SSH1, PRKRIP1, UNC45A, PLD1, MIR3160-1, ZNF165,
APOB, VPS37D, HSPBAP1, NIPAL3, S100A13, TIPARP, G2E3, KRTCAP2, TOPORS, WDR59, TMEM161B, ADRM1, NFS1, ZNF692, TFB1M, DDRGK1, ARL8A, CELSR3, PSMD6, EXT1, CTCF, MIR1915, PRR18, HEXIM2, NAPA,
C18orf32, TRPM6, IBTK, VSNL1, EXO1, PPIAL4G, RHPN1, DDIAS, FAM131C, MRPL20, KNL1, PPP2R5A, TMEM212, TMEM158, CSTA, SZRD1, PTPRK, FGFR2, RBBP8, NOS1AP, ORC1, SULT1A2, APRT, TSFM, AKT1S1,
H2AZ1, SNORD100, DHRS1, DPM1, ASGR1, KDM3A, PSMB5, STAU2, LOC400548, LUZP1, ZMAT2, BCLAF1, CZIB, MIR1915HG, G6PC1, FBXO45, SPOP, PRKRA, KDM7A, MAFK, DHRS4, MSMO1, NPM1, NCEH1, FTL,
SUPT4H1, TMA16, SLC39A3, REX1BD, COX8A, ST7, SLC38A1, PAK4, CEP57, PLAGL2, ECI2, ZNF367, LLPH, G0S2, LDAH, SMIM45, PATL1, ISG20L2, C20orf203, PRM2, ZBTB14, ABCF2, GPR153, EPC2, MRPL19,
TPRN, ZEB1, CCL20, H2AC13, AKAP7, TMEM150A, KDF1, THOP1, ABI2, NUP153, EXD2, KEAP1, WDR90, PNLDC1, FAS, PITRM1, RAD21-AS1, TMED2, ANKRD54, PSMA7, RNF5P1, MTHFD1L, SEMA4C, MIR554, MIR4479,
MIR484, ACTG1, RPS16, MIR4519, PRRG4, ERCC6L2-AS1, SPIDR, PLPP6, SP2, FZD5, DLX4, ROCK1P1, VNN3P, ZNF766, PRR29, SMAD3, ISOC1, PABPC1, MCAM, TOX3, CFAP74, SLC2A4RG, FOXA2, MAP3K1, KLHL30,
NAAA, CA5A, RASSF9, KIF20B, NUFIP2, COX7A2, CCDC146, TPR, STX1A, C2orf76, NUCB2, PPARG, ODR4, DOCK4, MTF2, SCRN3, C1orf52, OR1D5, NAA80, TENT2, AFAP1L1, IRF2, FARP1, SCN9A, CUEDC1,
SLC7A6, MMS19, PDLIM7, MIR1224, WHAMM, CTSB, GPATCH11, TBL1X, ZCCHC8, ZNF670, LOC642852, SNORA21, HMGB2, RBM7, PGM1, HOOK3, OPA1, NUDCD2, COX6A1, C6orf62, FBXW7, FAM117B, LIMK2, KAT6A, ATG16L1,
SOX9, TMEM33, C14orf93, BFAR, ZNF566, PPP1R15B, RPS7, VPS45, MDH1, ZFP69B, TMEM63A, AMZ2, PPP3CA-DT, CCNG2, NADK2, CEP63, STK25, TTC39B, RSL1D1, TMEM126B, MIR449B, LINC00313, MYO9A, CCNL1, JOSD1,
MC1R, CLU, NUFIP1, ADPRS, CPB2, MLXIPL, ADAT2, NUP35, ZNF767P, HTR5A, ZNF799, AAA1, COX18, EARS2, PARN, BHLHE40, ASAH1, LIN7C, LINC00112, UBR3, CSMD3, PEX39, WASH2P, TRUB1, NMT1,
MGST3, CNNM2, MIR4658, TMEM190, OLMALINC, PHAX, H1-0, HDAC4, TCFL5, MIR4262, LOC643770, STC2, TRAPPC2B, PPP1R3C, MIR301B, TMEM38B, RNF149, SNHG12, ERCC5, AASS, SDR39U1, LOC100507537, KAT8, AKTIP, CMTR1,
HINT1, ADGRG3, PDXP, PXT1, CNPPD1, OSGEPL1, RANGAP1, HPS4, DTD2, HERPUD2, DDIT4, ZNF709, CHTOP, C1R, CHMP2A, DXO, S100P, UBE2W, ADNP, EED, CCDC9B, DENND4B, CYP4F3, CLCC1, YBX3,
U2SURP, AGER, CAST, B3GALNT2, MAPK14, UCMA, CHCHD5, TMEM64, ACSM3, GNAI3, RCE1, RNF19B, CWC25, HBP1, DENND4A, UBE2F, LOC285847, ARID2, UMPS, NR2F6, CNIH4, TIGD2, PFN1, PANK2, RBSN,
NAA50, H2BC3, YWHAG, NELFA, NOP58, SDHAF3, PARD6A, GUSB, AGO3, EEIG1, TMEM129, CARS2, SNORD12C, COPG2, UBE2F-SCLY, CBX8, HUS1, SNX33, WASHC3, CNKSR3, NINJ1, RNF145, GABARAPL1, PLEKHG2, PRXL2A,
BKGD, TRIB3, SYNGR1, TSPYL1, FSTL1, IRAK4, PLEKHM3, DDC, C20orf204, FETUB, LEPROT, CDIPT, FBXO33, SCAND1, PAQR9, METTL9, YPEL5, DNM1L, PJVK, ST3GAL5, BCAR3, CXCL1, ALDH4A1, ABHD13, NFE2L1,
SERPINE1, GABPB1-IT1, TNP2, ZC3H15, RNASET2, UBB, B3GNT6, TFG, NSMCE3, GCC2, CASK, NBEAL1, NFIA, CEP95, SH2B2, STK4, ETV4, ACSL5, RPS26, PPME1, FRYL, ARID3A, ZEB1-AS1, UTP11, PRMT9,
LINC00471, DUSP16, RPS15A, PGC, CNOT9, ANAPC13, ST13P4, SCNM1, PUM1, TRIM11, TRMT1L, FCF1, SOWAHC, ACP1, DAGLB, ETFDH, LCAT, CASP4, AASDHPPT, PWWP2A, ANAPC4, APOLD1, IL31RA, SNX1, C1S,
TESK2, SLC39A11, TOR1AIP2, PER2, EML6, KATNA1, SLC25A33, AIG1, POLR1A, MRPS21, TMEM41B, ACOT13, RABGEF1, CYREN, GADD45B, CCDC107, CCDC159, SLC39A10, HES4, FAM171A2, C5orf46, DNAJA1, FFAR2, SNORD96A, DLEU1,
DGKA, UBE4B, ZNF280A, FFAR4, CDC25A, SEC11A, AP4M1, RAN, MAPK6, FOXN1, MYH10, GALNT11, RPL6, BICDL3P, ETNK2, EIF4G2, CILK1, SNORD68, LOC441204, JDP2, GUSBP11, NMRAL2P, VWCE, RWDD1, PPARD,
DNAJC11, LOC643339, NRBP1, LCLAT1, PPIF, RASGRP4, SPSB2, RYR2, NIPA1, PARP1, EPS15L1, GBF1, CFD, SUN5, SLC7A1, SCARNA2, SYNCRIP, PNN, RSRC2, YIF1B, ZNF324B, RNASE7, RHNO1, ANKRD16, APBA3,
SPNS3, FXYD1, RNF20, LOC100499194, RBPMS, PJA1, NT5C2, NOD2, MYO1B, H2BC11, ZNF549, NSUN4, PIGZ, LRSAM1, VAMP3, SMARCA4, MLLT6, DPY30, SPRED2, RHOA, WDR53, CDK5RAP1, HAUS6, MDC1, DDX27,
STAR, CCDC148, SECISBP2, ORMDL3, C11orf65, SLC34A2, NUDT4B, SNAPC5, ZNF219, FBXL13, AGFG2, LINC00161, TNFRSF21, PCCB, EFCAB7, RARA, COX11, SLC39A9, HAGH, SENP7, NIN, NR1H4, HSPBP1, BNIP2, ENTPD4,
ZNF266, REP15, ESYT2, DRC12, CCT5, SEC16A, CSTF1, CPS1, MRPL58, CLK1, LATS2, LYRM1, RAP2C, NFAT5, ATG9A, USP15, VPS9D1, NPC1, SUPT7L, STXBP3, ANXA4, DEMA1, ALG10B, TMUB2, CCT6A3P,
FLOT2, TTC9C, CREBL2, F2, NUP93, FNDC3B, NOCT, H2AC11, MRPS17, PCYOX1, MIR3142, NKD1, RUVBL2, APLP2, AEBP1, PHF5A, WASL, SIRT1, AMZ2P1, ENKD1, QPRT, CYP24A1, DDX10, KIF3C, PDS5B,
IMP3, B4GALT5, ITGAE, OSM, KCTD2, YAP1, TMEM51-AS1, TSLIG2, FLJ33534, AK4, ING5, AJUBA, CCDC18, CRCP, NDFIP1, PPIL4, DUS1L, HSPA9, SNORD49A, GNG4, GTF2H1, CCDC38, ISG20, HS1BP3, TUBB2A,
TRAM2, LIG3, SLC45A4, CD68, HNRNPUL2, SLC25A16, ZNF689, WHRN, JAK3, ERGIC3, KLHL21, ZNF221, NUP133, CCL15, NUDT7, TTC21B, MSL1, ANKRD1, SARS1, PDAP1, SH3GL1, EXOC8, ASXL2, APBB2, ALKBH8,
DRG1, HAPSTR1, FAM76B, PEAK1, MLXIP, TSEN34, ZNF687, SLC51B, AGMAT, CARD16, H4C5, SLC16A5, BCL2L2, THEM4, GPLD1, EGLN2, RBKS, RMND1, ACOT1, ABCA6, DAP, PPFIA3, KCTD7, MIR3134, PCID2,
GALT, MIR3651, TENT4A, DRC2, MIR4797, COMMD9, WRNIP1, MT1F, MIR2110, RPN2, FBH1, SAR1B, MPV17L, NUP214, FOXN2, ILRUN, TMEM167A, VBP1, TMEM192, PUS7L, HMBOX1, TRAF3IP2-AS1, RAB33B, LARP7, SLC30A10,
ALKBH2, KMT2E, AHI1, NACA, VAMP1, RUNX1-IT1, RNF43, RPRD1A, DCUN1D3, PALMD, ARHGAP5, GTF3C3, ZNF140, TXNDC9, ICAM3, CPSF4, FKBP15, WDR43, HSP90AB1, CLDN12, GPR160, MYBL1, TTC4, SLC25A18, SNORA60,
DAB1, LGALS3BP, PPIB, CIDEC, TLR9, DCTN2, KLLN, MTX2, RABL2A, H4C8, TNFRSF10B, XRN1, SNORA16A, PSMA6, IFT81, SLC22A5, MIR548H2, C1orf115, PSENEN, LUC7L2, CHCHD1, AZIN2, TM7SF2, SCMH1, ABCD3,
GTPBP1, NTAN1, FBXO48, HDGF, HEATR5A, ATP5PD, CFAP20, CKS1B, WIPI1, REV1, LIN37, CYP4V2, AFF4, CCDC47, ATP6V0C, RHOB, SNORD50A, HDAC11, ELP6, IL17RE, FBXO22, MIR26B, ADH4, C2orf68, NARS2,
ODF2, CFAP53, BTG1, PEX11A, LOC100507373, CEBPE, H1-10, ASAH2, PINK1, LOC148709, ANKRD40, MDP1, LOC647323, SNRNP200, HNRNPH1, CSPP1, RGN, MRPS9, ING3, SNORA48, DIS3L2, SESTD1, MED29, UGP2, MMP2,
ACTR3, LOC100289361, KANK4, RWDD4, PIM3, PLIN1, SNORD54, PIGG, C11orf52, OGFOD1, C10orf67, CIRBP, LAMB3, ZNF638, MIR4309, RGMB, NUMB, TTC1, CSNK1D, ARLN, TMBIM6, TGOLN2, MIR3193, HSD17B4, C1orf174,
RNASE4, FASTKD5, CSDE1, FBXL19-AS1, PFAS, COMMD2, ACTA2, GNMT, C19orf48P, LINC00479, ATG2A, ZMPSTE24, FANCF, OSGIN2, PRPF8, EIF5B, POLR1H, LOC728752, SELENOP, MED23, PIERCE1, ZNF394, HACL2, PTENP1, C20orf173,
SERPINB8, SGPP1, LOC645513, EEF1AKMT3, DMAC2, METTL8, POLH, HGSNAT, ADCK5, OS9, PCF11, PRCP, GHITM, SP140L, RHBDD3, UBN2, AP5Z1, ANKRD28, AFF1, GSPT1, ZNHIT2, TCF12, TERF2, RPL23AP7, APOC2,
DUS4L, SIT1, OTUD5, ZBTB25, JMJD4, OR5B21, REEP6, ZGRF1, SNORA74B, RNF125, TRUB2, KRR1, FGD4, LINC00862, MRPL37, SH3PXD2A, C9orf43, SERPINA11, GPC6, RND2, UQCRQ, FAM216A, VMAC, LOC100630918, GFI1,
RAD1, BRD4, HAL, DHX37, USP38, NUPR1, NUDT3, ZFP91-CNTF, RNASEH2A, TBC1D24, DNAJB3P, PARL, TSSC4, GTF2I, SMIM13, ANKRD46, GON4L, NQO2, PSAT1, TCAF1, TNS4, HERPUD1, KIF27, QNG1, HRCT1,
CAPN7, SF3B5, RPF2, FAM3C, H2BC12, GMPR2, LOC100506844, MIR663B, SEC61A1, PDE7A, QPCTL, PKP4, ACTR1B, ORM2, PCNA, MIR146B, SPTBN4, H4C3, STAU1, CP, CDC40, MIR3189, ACAD11, HLF, RSPO1,
HNRNPH3, THRA, MPHOSPH6, NDUFA12, MYLK3, TRIM56, PLD5, SLC49A3, OPN3, PPP1R12B, CDCA2, TRAPPC12, ABHD6, AVIL, LAMTOR4, AKAP12, ECD, ADSS2, SRD5A1, EWSR1, FBXL18, XRCC4, GMEB2, CUL4A, C4orf33,
ZNF271P, MIR3928, PSMD9, TMEM101, STARD10, SNORD61, STK35, SNX5, ZNF821, IL13RA2, LIAS, PCDHGB4, DPP8, HSPE1-MOB4, GPT2, PNPT1, NR1D2, TIMP2, CEBPB, FBXL3, DLX1, CSNK1G2, DYNC2I2, GPX7, PGS1,
ERI1, IL23A, MAT1A, C6orf132, PANK1, MICALL2, STAT3, AIFM2, DNAJC16, PEX16, FAM219B, RABL6, PARD6B, SERPINA7, RIOK3, RIPK2, OSBPL11, EXOC3L4, CYP3A43, ZNF91, BATF3, CERT1, SLC5A5, CTNS, PDRG1,
ATP5MF-PTCD1, AXDND1, ARMC10, RASD1, TNFSF4, C5, DDX11L2, NCBP2, EAF2, E4F1, FOXF2, CUL1, DHCR24, ARL5A, SNORD49B, ZNF772, CCDC126, TAF4, DRC3, EEF1A1, SPRTN, MIR4779, PNKD, SLC25A11, ADAP1,
CASS4, MARCHF5, GPBP1L1, METTL25B, DYNLT3, SLC25A20, GLTPD2, PROCA1, CCT7, METTL25, TMED5, CD8A, RRP1, EPS8, DEPDC5, COG5, EDC4, SMAD7, CLTC, AGT, LAPTM4A, PPP2CA, CYBA, MED20, SLC20A1,
CCP110, ZNF32, ATXN7L2, LOC286059, ZNFX1, SRRM3, SNORD12B, APOL1, SLC66A2, ALCAM, CANX, ZCCHC3, DCP1A, TRABD, RRAGA, ABHD1, POC1B, CRK, GDPD5, MIR4733, SLC38A2, LEPR, USP49, NEAT1, PRC1,
TXLNG, HIRIP3, CSNK1G3, DTWD1, SEC63, P2RX4, AGAP1, NRDC, PALM3, TTC38, ZNF516, ABHD12, EGR1, CBR4, UQCRB, NEU3, UBLCP1, TM9SF3, MYDGF, MIR4469, PSTK, ANP32B, AHCY, SLC25A4, UBAC2,
TMEM202, SLC22A31, RBP4, TACC3, APOC3, ATG3, TRAF2, RPS13, PTPRG, LOC643542, IPPK, AFMID, EFHD1, ZFAND3, DNAJB11, SLC49A4, SH3RF1, RPRD2, SLC25A29, CDS2, CLMP, CENPH, SIRT2, SEC24A, KMT2C,
CTSD, C4BPA, ZNF414, ERRFI1, C2CD2L, MIR376A1, NISCH, SMC5, ATAD5, OIP5, GNB1L, IFNAR1, LOC100131496, UBXN10, BBS1, ACO1, SARDH, ADAM28, SRRD, SNURF, FAM53C, DDX1, ANGPTL6, CRLF3, RPL26,
FBL, EEF1B2, ECSIT, TBCC, C16orf89, MAF, SUMO2, TMEM52, LOC100507564, GNB1, KMT5B, GIPC1, C10orf62, SF3A2, CREB3, SF3B4, CSRNP2, COX20, RPL23, TUFT1, PGAP2, METTL1, IER3, JPX, NEK3,
HSF2BP, SERPINA6, EIF4A3, WDR93, VAMP5, CBS, NR3C2, ZNF217, AMDHD1, ZBED3, KLF3, SNX21, NAXD, RPL21P28, TRAPPC5, ZNF101, MED28, UBE2J1, TMEM160, NDUFA1, TMCO6, ALG6, OSBPL6, PHF21A, GTPBP2,
MMP15, RUFY1, NDE1, ILF3, MASTL, BAG5, ORMDL1, PLS1, TSNAXIP1, ACLY, PCGF1, ACOT12, CISD1, YWHAB, SNTA1, WWP1, FHIP1A, EPB41L4B, CAT, RPL21, VTN, AMBP, SLC7A11, FRZB, TRIM71,
CENPU, MCMBP, TTC28, TMEM184C, IRF1, SHMT2, P4HA3, NEDD4L, EME1, PELO, TLE6, INTU, NDUFC2, LOC100506368, SPTSSA, SNX10, AATF, PPP4C, WASHC5, MIR3148, PPL, LMNB1, CDC42BPG, ORAI3, TBC1D7,
RFX2, PJA2, POLG, CASP8, MRPL27, LOC100128164, PTS, SREBF1, C1orf210, EIF3H, TSGA10, CD27, RUBCN, C22orf31, CCT4, SYNM, PCSK4, SULT2A1, MORN4, EGOT, APOC1, KLHL10, SNORA71D, OSMR, ZFR,
PLEKHB2, LANCL1, ID2, NPM2, RHOT2, ALLC, PRR13, DHRS4L1, TRIM15, POLR2B, TRIM25, MIR143, CCDC59, ZNF57, INO80B-WBP1, MYORG, GAN, MYCN, ATPSCKMT, ADO, DIO1, FN1, ABT1, SEPTIN2, SLC16A11,
COQ4, BCL3, POLR3D, FCHSD2, TMEM256-PLSCR3, TM2D2, ARNT, RPL13, SMARCD2, ACOX2, SDE2, KRT23, TRMT10A, CDC42EP4, LPGAT1, RNF139, ELOVL6, PODN, SNTB2, ST7-AS1, TIMM13, DBNDD1, BLOC1S3, MLH1, PARP8,
LOC100190940, POLDIP3, CLCN4, TMEM205, TSGA10IP, RABL2B, TAS1R1, TBC1D25, TRAPPC14, PABPN1, SLC31A1, AFG2A, CCDC14, TM4SF4, NSUN2, ARIH2OS, SP5, ALPK1, ATP2B4, NR2F2, H1-2, MRC2, ZFPL1, SYF2, IARS1,
REV3L, RAD21L1, YBX2, ZBTB7A, FBXO9, RPS3A, GCKR, AGPAT5, BTF3L4, MARCHF8, BCL6, MIR3692, CHD9, UGT2B7, DPH3, CHSY1, C11orf71, SEPTIN9, ERH, MGST1, NUSAP1, MOSMO, POFUT1, NAB1, AFG2B,
LRIG3, MZT1, HAT1, PHLDB1, HSPE1, PCK1, NRSN2, CAPNS1, ARIH1, PNMA8B, CYP2W1, SAA4, HMGN4, PRDM7, RAB7A, LAP3, FANCB, SERPINB1, TNNC1, ZNF230, DUSP6, MIR760, MOCS3, RHBDD1, FANCE,
KDM4B, PLCB1, DHRS2, HECTD1, CYP4A11, STARD3, CNP, ARID5A, CHRNB1, USP47, FOXP2, PYCR2, H6PD, ZNF181, RNF135, FBXO27, METAP1D, TPT1, ZNF24, P2RY8, CYCS, TRAPPC11, DDX6, TMEM14A, KNTC1,
TRPC4AP, TGFBR2, G3BP1, SNX17, TM2D1, TICRR, ID1, NAA30, GSK3A, SERPINF2, METTL23, ARPC2, MAP3K5, DNAH14, CDC42BPA, LSM5, RPS24, C1RL-AS1, AURKB, MRPL2, GOT2, IL27, ASGR2, KLC4, TYW1B,
SELENOH, SPAG9, USP36, NCOA7, CDK17, ZNF641, RETREG2, MAGT1, ZBED1, AIMP2, MIR4727, ZBTB34, HYCC2, STMP1, CITED2, H3C12, FBXO31, IST1, EIF4EBP3, ZNF155, MYBPHL, RAB5IF, PPP1CC, RAB1A, TRAPPC6A,
TFIP11, HMOX1, WDFY3-AS2, UNC50, CDC42EP1, ECE2, RC3H2, WBP4, MAB21L3, KATNB1, PPP4R4, MRPL40, SMPDL3B, NAT8, MRPL21, MAP3K8, MIR600, MALT1, SLC16A9, TIRAP, PRRG1, LOC100287042, ACO2, NAA20, MIR639,
ESRRA, AKAP9, CDCA8, TMT1A, SNX12, GRK3, CDC37L1, H3C4, MDN1, LINC00254, RSU1, TENT5A, ACOX3, MMACHC, KLHL24, MUC2, LEP, SULT1C2, MRPS2, ZNF805, SPEN, IQCB1, TMEM183BP, EIF2AK3, MIR4729,
CHMP6, PITPNC1, TUT4, HMBS, IGFBP4, PCSK6, PDSS1, HDLBP, SPEN-AS1, TRAF7, GPD1, SPAG4, LINC00189, ARID4B, PLXNA2, BCRP3, LYSMD1, GAPVD1, SLC67A2, ICAM1, MARF1, RPN1, CIPC, FUT3, SLC7A5,
GABARAP, AHI1-DT, NSMCE2, ENSA, MIR638, UBXN8, CBLL1, RALB, RGS3, STX16-NPEPL1, USP54, RABGGTA, PSMA3-AS1, MTRR, PMS1, SMARCAD1, TF, CYP27A1, GTF3C2, ZNF76, LCMT1, EMSY, ENGASE, LRRC59, GDPGP1,
CCNB2, H2BC17, VPS26C, CCNB1IP1, ERBB3, ZSCAN32, REEP5, ABHD11, H3C3, MAML1, NIFK, RBBP4, CLDN22, MIR3610, NCK1, BANP, CBX1, STXBP2, GGCX, CUL9, H2BC7, DOC2B, PRODH2, CDA, PHLDA1,
GYS1, MIR181B2, ZNF593, AKR1D1, NECAP1, H2BC13, COX19, KIF18B, CEBPG, MAFG-AS1, LAMTOR5, SLC7A2, EDEM2, ABCC11, SCN2B, MIR3184, SLC5A9, CCN2, PLEKHH3, MIR22, SRPK1, SOD2, TP53, CNOT1, KLK10,
MED26, SUGP1, CCDC82, ELP3, GEMIN2, PROKR2, IRF2BPL, RB1CC1, RPS27, MIR3160-2, MIR1539, PHOSPHO2, C2orf69, CAHM, TLN1, VEGFA, HPX, ARGLU1, GARS1, UNKL, SPX, NTMT1, PHF10, NFIL3, UBR4,
GGCT, SLC25A15, MAVS, AP2A2, ARPC1B, GBE1, DTYMK, HNRNPA3, C4orf46, WNK1, IFITM2, NFATC3, RUSF1, ACTN1, NOB1, SLTM, SIAH2, WNK4, NDUFC2-KCTD14, CYSTM1, FUT2BP, ABCA15P, ZNF22-AS1, AP2A1, SCAND3,
NELFB, SOAT1, HIPK4, IGF2BP1, PHC3, AGXT, SUGP2, IPO4, MBD1, ARMC5, PTPRU, PIP5KL1, HCAR1, SNHG7, TCF23, FNDC4, ASL, ANKRD42, E2F2, WBP2, PEG3, NKAPP1, MRPL57, PAQR8, TRMT11,
DSEL, LOC93622, GDE1, MYO1C, RNF168, SLC11A2, STK40, PAK1, LPXN, ALG10, MIR3912, LOC145783, DDX41, MIB1, EFNA1, MSRB2, LOC256880, CENPN, ABHD14A, MIR1538, DHRS13, PEX13, BORCS7, UBTD1, DPP4,
CDCA5, SPPL2A, RBM42, MFSD8, TINAGL1, BDH2, PRKN, CDNF, USP43, ZNF700, BOD1L1, ODC1, MIR4470, OSER1, RBPJ, HNRNPUL2-BSCL2, IRS1, CES1P1, LBP, TET1, MCEE, GALNT10, TREM2, LDHA, MAP3K3,
WDPCP, ZKSCAN4, DOCK7, ANLN, LHPP, CCDC9, MEIOB, PERP, CRKL, SNORA67, TIMM50, XKR7, LOC100507462, ING4, TRIP10, ZNF598, ETF1, UBE2I, LOC100288069, ARSL, CCDC28A, PSAPL1, SMAD1, CTC1, POLR2M,
CAMK2D, ZNF274, CABLES2
